Organism: Caenorhabditis elegans
Source: WormEnrichr library RNAi Phenotypes WormBase 2018
Set type: genes associated with a phenotype

Genes (9):
cin-4 K08E5.1 klp-15 klp-16 klp-18 npp-9 sds-22 top-2 vrk-1

Gene set: pronucleus formation failure early emb WBPhenotype:0001163
